StemCell_Macaulay07_298genes
Homo sapiens, GeneSigDB

Table S2c. List of  EB up-regulated genes

Tissue: Stem Cell
Study organism: Human
Platform: Custom cDNA Array
Source paper: PMID 17192395, TableS2c1

Genes (288):
TM2D3, HSD3B7, CBS, TSKU, TSC22D1, UTP18, AMMECR1, SLC11A2, SNRNP200, SACK1A, MRPS2, ANXA2, ACSBG1, MRGBP, ELL2, LMLN, PGPEP1, CYB5A, ABCC5, ARRDC2, WDR59, CD320, AEN, CENPA, KIF2A,
AHSP, CA1, FBXO6, RNF5, GFOD2, SLC27A6, RASD1, PRKAB1, KANK2, TST, TBC1D22B, PPP2R5B, KLF1, ASB4, HBS1L, SSX14P, HBQ1, RP11-293F5.4, TIMP4, SLC38A5, HOXB2, OSM, PRDX2, RCL1, RNH1,
CHST2, FAIM2, AIFM2, CCR6, EVPL, ERMAP, KCNH6, HDAC7, ZNF165, PLIN2, MIMS2, MUC1, ECT2, NUDT4, CTSL, ANK1, AKR1C2, SYNGR1, SCMH1, APOC1, DDIT3, EPOR, PIP5K1B, SPATA9, TNFRSF12A,
NAB2, IFI30, TRIB3, AC073995.2, HMBS, CYB561, ALDH3B1, CA2, ARL4A, NCOA1, TTC12, CLUHP3, ECI2, SLC6A9, MTF1, AGFG2, CELA2A, MAP2K2, VWA5A, B9D1, TFRC, KLF6, GEMIN4, RRAGD, ZNF609,
KALRN, E2F2, DDIT4, HBG2, SACK1H, DUSP2, PLOD3, CHPT1, OSBPL6, CDC42EP4, CCNE1, MAGEF1, RP5-882O7.5, MAPK1, GLTP, SLC19A1, ATG4A, TMEM14B, BBS4, CD70, TOP1MT, SLC2A1, GCHFR, GNA12, SDC4,
SLC25A38, SLC66A2, NUP62CL, LMO2, PISD, PSAT1, PDXK, PDE4DIP, ALS2, EPHB4, NRIP3, CAT, PGLYRP3, AQP2, CD36, BSDC1, GTF3A, AVPI1, AP3S2, TYW1, TNS1, GCLC, BEX1, CFLAR, SELENBP1,
EMP2, SFT2D3, VAT1, CLCN3, KCNH2, KEL, REXO2, NFIX, ANKRD26, FGF3, GBGT1, TBC1D4, BSG, PLEKHH3, FKBPL, GYPC, CSTF2T, C1orf198, DHRS3, MFHAS1, HBA2, MARCHF3, STAR, CCDC77, TP53BP2,
STRBP, TUBG2, MOSPD1, TPSD1, BST2, BLVRA, APLP2, HDAC6, IPO11, IGFBP4, BAIAP2, RNF43, GLRX, CRHBP, EPCAM, TMEM245, SLC12A4, CLC, PKLR, CISH, HIRA, THBS3, THG1L, SLC2A6, TOB1,
TRIM13, MPZL1, TPSG1, MED25, ID2, UBAC1, GFUS, CEMIP2, ZDHHC14, S100A6, EZR, IER3, TGIF1, TMEM74B, SLX1B, CALB2, FBXO7, ADCK1, MELK, HSDL2, ATP5IF1, CAMK2N1, ASB1, MCOLN3, TAC3,
FECH, TMOD1, LLGL2, USH1C, PDE4A, TUBBP5, FAM117A, AKR1C3, EPX, METAP2, SPHK1, AC002055.4, PIK3R2, CAPRIN2, HAGH, TWNK, THEMIS2, FAM178B, ANXA1, GDF15, MYO1D, BTRC, RXRA, AL353997.5, PAK1,
FABP3, RPS6KL1, CRYZ, DDI2, GALNT6, SLC29A1, ADD2, USP24, EPB41, GPT, ZFP36L2, PTPN4, MGST3, GAD1, TCF3, MAP2K3, ISG20, CBX8, ZC2HC1A, IMPG1, MYLIP, TUBB6, CEBPB, AMHR2, IFT22,
SLC25A4, HMCES, HLTF, IFT122, OAT, ANXA4, PPME1, VEGFA, RP5-1182A14.3, LDB1, CCR7, PPT2, SNX9
